microRNA set: cell motility (GO:0048870)
Species: Rattus norvegicus
Database: miEAA, GO Annotations indirect mature

microRNAs (13):
rno-miR-124-3p, rno-miR-127-3p, rno-miR-132-3p, rno-miR-144-3p, rno-miR-208a-3p, rno-miR-208b-3p, rno-miR-21-3p, rno-miR-21-5p, rno-miR-212-3p, rno-miR-216a-5p, rno-miR-26a-5p, rno-miR-26b-5p, rno-miR-351-5p
